# exosomal secretion (GO:1990182)

Organism: Mus musculus
Source: miEAA, GO Annotations indirect mature

microRNAs (13):
mmu-miR-1191a, mmu-miR-124-3p, mmu-miR-1264-3p, mmu-miR-15a-5p, mmu-miR-291a-5p, mmu-miR-291b-5p, mmu-miR-3087-3p, mmu-miR-3110-5p, mmu-miR-3470b, mmu-miR-3472, mmu-miR-511-3p, mmu-miR-5125, mmu-miR-804
